glycogen storage disease V
Caenorhabditis elegans, Alliance of Genome Resources disease annotations

A glycogen storage disease that is characterized by onset of exercise intolerance and muscle cramps in childhood or adolescence and that has material basis in homozygous or compound heterozygous mutation in the PYGM gene, which encodes muscle glycogen phosphorylase, on chromosome 11q13.

Identifier: DOID:2746
Synonyms: glycogenosis 5; glycogen storage disease 5; Glycogen Storage Disease Type 5; glycogen storage disease type V; GSD5; GSD V
Parent terms: is a autosomal recessive disease; is a glycogen storage disease
Evidence codes: IEA electronic annotation

Associated genes (2):
- pygl-1 (Alpha-1,4 glucan phosphorylase): implicated via orthology, IEA based on PYGM (Hsa), Pygm (Mmu)
- hif-1 (Hypoxia-inducible factor 1;PAS domain-containing protein): implicated via orthology, IEA based on Hif1a (Mmu)
